Transcription factor: HOXA1 (homeobox A1)
Species: Homo sapiens
Database: ChEA3 tissue library, lung
Content: genes co-expressed with the factor in samples of this tissue

Co-expressed genes (300):
HAND2, LA16C-60H5.7, HOXA10, FOXD3, RNF2P1, CPSF1P1, POLDIP2, FKBP4, ALX3, GAPDHS, RP11-146E13.5, RCN1, HOXA7, RP11-551L14.8, RP11-27I1.4, PARG, RP11-145E5.5, PCBP2, ULK4P3, BEND3P3, TUBA1B, NEURL4, RIOX1, MGAT2, VCY,
VCY1B, RP11-496I2.5, RP11-250H24.2, BMS1, SAPCD1, CDRT15, ENHO, SNX18P26, RP11-392E22.5, CYP4F2, DFFBP1, AC213203.1, CCL27, RFPL2, SCML2, E2F4, AL450992.6, FADD, FADS2B, BEND3P1, SLC30A5, PFN1P6, RP11-586K12.13, TDH, TMEM26,
RP11-690I21.3, CTD-2116N17.1, SMURF2P1, ADAM21, AC027682.1, RP11-752G15.4, TMED6, DUXAP8, FXYD6-FXYD2, AC010642.2, FAM151A, GOLGA8H, RNASE7, AC018804.6, AGAP10P, RP11-182J1.14, RP11-508N22.9, CSPG4P5, AC055876.1, ULK4P2, OR5BA1P, CDRT15P1, RP11-266K4.1, WASHC2FP, RP11-723O4.3,
OR6E1P, PFN1P4, FAM86FP, RP11-346J10.2, ZBTB45P1, YTHDF3, AC243587.1, HMGN2P5, TUBA3E, FAM25BP, XX-FW81066F1.2, CCDC150P1, KRTAP5-2, AC073464.7, TUBA3D, DEFB109B, RP11-343C2.9, ULK4P1, BMS1P7, CTC-281F24.5, RP11-123K3.4, ANKRD62P1, RP11-84A14.6, AC243790.1, KRT18P60,
RP11-131M6.1, BCRP1, RP3-511B24.5, PFN1P8, RP11-55J15.2, ZNRF2P2, RP11-402G3.3, RP11-741G21.1, DNASE1L2, RP11-402G3.5, CLDN34, PDZK1P1, RP11-672F9.1, TSSK2, TRIM26BP, AC131097.4, CTC-312O10.2, CYP4A26P, GPR79P, RP11-403I13.4, ZNF883, OR5BK1P, HCG22, RP11-1280N14.3, MRPL35P3,
RP13-210D15.4, UGT2B10, RP11-795F19.5, RP11-178C3.7, ENPP7P7, REG3G, RP11-1281K21.2, CCDC196, LGALS9DP, FAM25A, AC007272.3, POFUT1, ZNF174, GOLGA8M, GPAA1P1, RP11-23J9.7, OR6U2P, RP11-403I13.9, RP11-481L19.3, ETDB, GRIFIN, RP11-727A23.8, IFITM4P, KRT8P47, AC009120.3,
RP11-15B24.3, PTP4A1P6, RPL23AP34, ATG101, RP11-481L19.2, OR10AB1P, RP11-848G14.2, CTD-2285G11.1, ENPP7P5, NIPA2P1, RP13-228J13.10, FAM74A3, RP5-937E21.8, CSNK2A3, MED28P8, AC005779.2, RP11-644F5.15, RP11-213G2.1, CCDC86, RP11-505K9.4, BMS1P21, RP11-274B21.13, PYY2, PCBP2P1, RP11-576N17.3,
SPINK7, AC004381.8, KCTD11, MYOT, NUP210P3, RP13-644M16.4, OR7E101P, PPIEL, OR52V1P, CDK3, STRIP1, RP11-702H23.2, OR56B4, CTC-250P20.2, RP11-613H2.1, AC005822.1, RP11-192N10.2, FAM238A, OR52H2P, COX7BP2, OR8T1P, RP13-210D15.9, ZNF512, RP11-605P22.1, BP-2171C21.2,
OR5E1P, RP11-477J21.2, OOSP1, RNF186, RP11-382B18.5, APLP1, RP1-172H20.4, BMS1P4, AC092835.2, PPP1R9B, AC023908.1, OVCA2, GCSHP3, MLEC, RP11-456N14.6, PLGLA, RP11-645C24.4, RPSAP41, ACSM5P1, AHCY, OR2A42, C14orf180, RP11-23J9.6, SMIM10L2B, RP11-100G15.12,
RP11-96L14.7, FAM91A1, RP11-303G3.6, LA16C-306E5.2, RP11-403F21.4, SULT1A3, AC114737.3, TENM3, LY6L, AGAP13P, PPP1R2P4, RP11-113C12.4, PFN1P3, RP11-404P21.9, ENPP7P4, ACMSD, AC073135.8, CICP6, PGBD4P3, RP11-166N6.3, RP11-506K19.1, AQP2, AC093724.2, OR5BT1P, BTNL10P,
CTD-2574D22.6, TPBGL, HOXA6, RP11-369J21.13, PDE4DIPP4, RP11-157L3.6, RP5-1173I20.1, SIGLEC22P, AC007283.4, RP11-322N21.2, GS1-124K5.8, RP11-343C2.7, DPPA2P3, RHOXF1P1, RP11-368M16.7, SPTLC1P1, HSD3BP5, CTD-2313N18.7, RP11-211N8.3, CSNK1G1, RP11-141C7.2, AC090774.2, CASP8AP2, LDHB, EIF2S3,
RFPL3S, REP15, AC093063.2, WDR77, CPT1A, MRPS31P4, DPPA2P4, OR2A1, RP11-403P17.5, ZBTB45P2, CTD-2649C14.1, TSSK1B, DEFB109A, SPATA20P1, SLC25A18, PLGLB2, ZNF550, RP11-474N8.9, SMO, MUC22, RP11-686G8.1, LIAT1, DONSON, HNRNPA1P33, C5orf67
